Set: Bronchopulmonary Dysplasia
Species: Homo sapiens
Database: Harmonizome dataset DisGeNET Gene-Disease Associations
Description: Bronchopulmonary dysplasia is a chronic respiratory disease that results from complications related to lung injury during the treatment of respiratory distress syndrome in low-birth-weight premature infants or from abnormal lung development in older infants. Clinical signs are tachypnea, tachycardia and signs of respiratory distress such as intercostal recession, grunting and nasal flaring. (Orphanet Rare Disease Ontology, Orphanet_70589)
Link: https://www.disgenet.org/browser/0/1/0/C0006287
Set type: disease
Association: gene-disease associations curated from genetic association studies
Measurement: genetic association by data aggregation from genome-wide association and other genetic association studies

Genes (388):
BRS3, ABCA3, CSF3, CACNG2, HMOX1, NBL1, TNC, TXN, MAPK1, SFTPA1, CRYZ, PDGFRB, MICOS10-NBL1, PCNA, TPH2, POMC, GAD1, NIF3L1, CFL1, HLA-A, OPN1LW, SCGB3A2, DYM, ACVRL1, TIRAP,
PDE10A, ID2, LRPPRC, MAP1LC3B, TLR5, TPH1, CEP85L, GNAS, DGKH, TXNRD1, ADRA1A, ATF4, ANK3, CTSG, CCL18, BPI, EGFR, AGBL1, PRTN3, DDIT3, ELANE, TP53, SUB1, LCT, PLG,
IPO13, NFKBIA, PTGS2, GRP, NPSR1, DAG1, ETNPPL, LOXL2, ENG, VAPA, SLC6A2, CRH, LOXL1, LAMTOR2, MMP9, DUSP5, PER2, LOX, DDAH1, TIMP2, CXCR4, RIPK3, S100A9, SIRT1, CRP,
ZDHHC8, SFTPB, GDF2, P2RX3, TNFAIP6, SUMO1, IMPA2, P2RY1, LGALS1, NR3C1, ACOT7, CACNA1C, ALB, GSTP1, FGFR4, MAD1L1, ANXA1, GRK3, CASP8, HDAC1, NRG1, HMGB1, ZGLP1, GCG, CYP1B1,
POSTN, FOXM1, CD40, EZH2, XBP1, NQO1, POTEM, FGF7, GSTM1, FN1, MMP2, ETS1, GPNMB, SGSM3, PPARG, LEP, BOC, FPR1, IL18BP, GABRB2, SMARCA4, TREM1, MBL2, SELP, NLRP3,
PFN1, MIF, KANK4, BRD1, IL6ST, EDNRA, PTBP2, ARHGEF7, KCNQ2, ARG1, CRISPLD2, UTS2R, IFNG, EPAS1, RARA, CLU, IL1RN, SLC14A2, HTR2A, ERBB4, SUMO2, EPO, VASP, ELN, SFTPA2,
HTR1B, SSTR4, GCH1, DLL4, TGFA, CMKLR1, STAT3, TH, GRN, IL17A, IL1B, DMD, ZNF410, WASHC1, IGF1, CLOCK, SLC6A4, NPAS3, SCN4B, MPO, LPAR2, GFAP, APOE, NRN1, AKT1,
BMP7, COMT, SFTPC, CCN1, TRAF1, CACNA1E, CTNNA3, PDGFRA, ADCY2, IL33, SHANK1, NFE2L2, VAMP7, KCNQ3, CASP9, PLA2G2A, KDR, CALB2, HIF1A, GRIK2, CHRNA7, CHRM2, TAC1, P2RX1, NOS3,
AGT, RAB40B, ADA, TST, CXCL12, VDR, CLDN18, SPOCK2, PTBP1, LLGL1, TGM2, SLCO6A1, P2RX2, ADCYAP1, ADRA2B, RPP14, ACTB, TIMP3, CRHR1, NR4A2, CCL13, ACTBL2, MCHR1, RELN, HTR2C,
ADIPOR1, P2RX5, CCN5, TLR6, SHANK2, THBS1, SERPINA3, IL10, CXCL1, TSPAN8, DRD4, NOTCH3, F11R, CYP2B6, IL1A, SYBU, CXCR6, ESAM, SERPINE1, TGFB1, MZB1, BMPR2, ZNF804A, P2RX6, GABPA,
CDK2AP2, CDKN2A, PLOD3, CYP1A1, LPAR1, F3, GSK3B, SOD3, IL4, PINK1, IL6, SOD2, BDNF, GSTK1, IL18R1, IL17F, CCN3, EDN1, IL18, GPR42, LMAN2L, TNF, PECAM1, ASCC1, NGF,
LDHA, G6PD, CCN2, IRAK1, PLCG1, IL1RAPL1, PC, TIMP1, P2RY2, P2RX4, FADS1, MPPE1, PRSS2, HSP90AA1, HPGDS, CAT, AGTR1, DISC1, FGFR2, RMDN1, AIMP1, SERPINB1, FKBP5, RMDN2, MIXL1,
FOXF1, ACTG2, CCL2, EPHA1, GSTT1, MTHFR, CAP2, KIT, ANGPT1, MCPH1, UGT1A1, GC, SLC18A2, PRPH2, DPYSL2, DUSP1, P2RX7, FOXF2, TENM4, CASP3, SYNE1, F2RL1, SELL, KMT2A, CTNNB1,
FGF10, CCL24, SYNJ1, GAD2, NFKB1, TLR4, MAPK3, HTR1A, ZBED4, VEGFA, DNMT1, FLNA, REN, DDAH2, SOX4, MT-CO2, GSTZ1, AHR, IL6R, PLA2G10, CHRNA2, LEF1, SF3B6, CACNA2D4, CD44,
SLC1A2, RMDN3, SCN8A, BAX, ACTG1, PLOD2, GPC1, SCGB1A1, BID, SFTPD, CD34, SST, GATA6, CPAP, MMP16, CDKN1A, SOD1, ACKR3, SLC18A1, CHDH, ACE, PVALB, INTU, EML2, SLC6A3,
FHL5, CAMK2A, GLP1R, DDT, TLR2, BCL2, EML5, EHMT1, THY1, PDLIM5, MSC, SIPA1, HDAC2
